GO term: lipoxin biosynthetic process
Species: Homo sapiens
Database: Gene Ontology annotations
Description: The chemical reactions and pathways resulting in the formation of a lipoxin. A lipoxin is a non-classic eicosanoid and signaling molecule that has four conjugated double bonds and is derived from arachidonic acid.
Identifier: GO:2001301
Synonyms: lipoxin anabolism; lipoxin biosynthesis; lipoxin formation; lipoxin synthesis
Parent terms: is a fatty acid derivative biosynthetic process
Child terms with annotated genes: lipoxin A4 biosynthetic process (3); lipoxin B4 biosynthetic process (1)
Aspect: biological process
Evidence codes: IEA electronic annotation; IMP mutant phenotype; TAS traceable author statement

Genes annotated directly (3):
- HPGD (15-hydroxyprostaglandin dehydrogenase): involved in, IEA
- ALOX15 (arachidonate 15-lipoxygenase): involved in, IEA
- ALOX5 (arachidonate 5-lipoxygenase): involved in, IMP PMID:31664810; TAS

Further genes annotated to more specific terms (2):
ALOX12 ALOX15B
